Organism: Xenopus laevis
Source: Alliance of Genome Resources disease annotations
Evidence codes: IEA electronic annotation

Associated genes (2):
- tll1.S (tolloid like 1 S homeolog): implicated via orthology, IEA based on TLL1 (Hsa)
- tll1.L (tolloid like 1 L homeolog): implicated via orthology, IEA based on TLL1 (Hsa)

Disease: atrial heart septal defect 6
An atrial heart septal defect type 6 that has material basis in heterozygous mutation in the TLL1 gene on chromosome 4q32.
Identifier: DOID:0110111
Synonyms: ASD6; atrial septal defect 6
Parent terms: is a autosomal dominant disease; is a atrial heart septal defect
